# ZNF483 (zinc finger protein 483)

Organism: Homo sapiens
Source: ChEA3 tissue library, retina
Content: genes co-expressed with the factor in samples of this tissue

Co-expressed genes (300):
ZC3H6 GRM1 MEF2C KCNB1 HLF DRD1 SLC24A4 AKNA ATXN1 TULP4 ARSG SAMD8 DNM3 NIM1K ALMS1 CPEB3 CHRNA2 PAIP2B GRK7 HPCAL4 UNC13C PHC3 FRMPD2 DNAH7 HCN1
SPHKAP PLA2G4C EML6 RGS9 PPIP5K1 RP1L1 LRIT1 ATP8A2 GABRA1 FBXO36 PPP2R2B MTUS1 LMTK2 NEURL1 DSCAML1 SLC24A2 CAMK1D GAD1 ALDOC TTLL5 SLC6A1 DNAJC6 FMN1 AMIGO1 KLHL11
ELMOD1 RGS9BP RYR2 NTRK2 MAPDA OPN1LW CACNB2 PPARGC1B SYNPR RP11-403I13.4 GNB5 SLC24A1 PDE6C SLC7A14 TOGARAM1 CABP4 PACSIN1 SLC8A3 MAK KLHL8 OXR1 USH2A CPNE6 SYNDIG1L GNAT1
ARR3 DYNC1I1 DGKE NEBL VPS37A RP5-1187M17.10 RIMS2 MCUR1 PLCG2 RGPD8 SLC12A5 CIPC TAFA3 LRTM1 PDE6G DLGAP2 PCDH15 LRRC4C GPR158 PTPRN CABP1 SLC6A6 SORL1 PCNX2 EIF4E1B
KCNJ14 NSF GABRR1 STK35 GUCA1C GAD2 GABRG2 HIPK1 PDZPH1P NRL ARHGEF9 FAM76A SYNE3 EGF LGALSL GABRG3 LYST GPATCH11 MTMR7 SPOCK2 CNTNAP5 CNKSR2 PRR35 PCBP3 PRKN
ZPBP GABRG1 PDE6B LHFPL4 WSCD2 GUCY2D CEP120 GRTP1 GUCA1A ANO2 GPR155 GAREM1 FLACC1 CASZ1 AGT CDS1 WIF1 GNAZ SLC32A1 SCAMP5 VSTM2A ADD1 AMPH TULP1 DCLK3
ROM1 WDR20 RTN4RL1 SNAP25 DRC9 PLEKHM3 KCNJ2 GPR152 ANKRD33 TMCC2 UBE2QL1 ENO2 FGF12 CDH12 SYNE1 PPP1R3F DISC1 WDR17 ALPL MID2 FRMPD2B LIX1 KCNJ9 EFR3A KIF9
EPHB6 DTNBP1 SNCB DDC LHFPL3 MYL4 SYNGR1 CDKL2 FAM78A BBS5 PRPH2 AKAP11 CEP112 CCDC177 RAX2 RAB3IP VOPP1 GLB1L2 LRIT2 TNR ANKRD42 AC073464.4 RDH12 SLC34A1 KCND3
SGIP1 FRY TCERG1L DIRAS2 TMEM221 PHLPP2 BICDL1 TMEM138 JAKMIP1 CFAP263 ZNF782 RBKS USH1C PLPP7 PCSK2 NDNF STPG2 BRD10 CAMTA1 NCOA1 KIAA0513 GRK1 FAM222A CEP192 CNN2P8
ZFR2 JAK2 FGD4 SH3GL2 RS1 JMJD1C PODXL REEP2 MBNL2 AANAT USP2 RALGAPA1 LRTM2 DMD PCSK1 MAP4K1 PGBD5 SEPTIN4 NAPB PRCD RRH RETREG3 FAM107A TRAJ40 SAMD15
REEP6 AVL9 SPATA31F3 FRMPD1 GPR75 DNAJC16 PLEKHB1 SERF1A PPM1H BBOF1 LRRC24 ARL13B RASGRF1 CA2 PIGH TACR3 HYDIN PDE8B BBS7 LIFR COBLL1 GPR137B KCNH7 RDH8 ASB8
IMPG1 PLCD4 ESPN CNGB1 OPN1MW3 TNRC6B FAM161B WDR7 NAAA KCNH2 BHLHE23 TMEM237 RP11-529A4.12 SNTG2 PKD1L1 REPS2 SCAPER KCNV2 RHO HS6ST1 PDE6A DUSP10 SEMA3E JPH3 GOLGA2P1
